Norovirus GII.17 VP1 (gene: VP1)
Homo sapiens, Enrichr library Virus-Host PPI P-HIPSTer 2020

Set type: human proteins that interact, or are predicted to interact, with a virus or viral protein
Resource: http://phipster.org/

Genes (29):
- SRC (SRC proto-oncogene, non-receptor tyrosine kinase)
- ATM (ATM serine/threonine kinase)
- IGSF8 (immunoglobulin superfamily member 8)
- YWHAZ (tyrosine 3-monooxygenase/tryptophan 5-monooxygenase activation protein zeta)
- EP300 (EP300 lysine acetyltransferase)
- YWHAG (tyrosine 3-monooxygenase/tryptophan 5-monooxygenase activation protein gamma)
- LILRB2 (leukocyte immunoglobulin like receptor B2)
- TERF2 (telomeric repeat binding factor 2)
- YWHAQ (tyrosine 3-monooxygenase/tryptophan 5-monooxygenase activation protein theta)
- BAG3 (BAG cochaperone 3)
- APP (amyloid beta precursor protein)
- YWHAB (tyrosine 3-monooxygenase/tryptophan 5-monooxygenase activation protein beta)
- FN1 (fibronectin 1)
- YWHAE (tyrosine 3-monooxygenase/tryptophan 5-monooxygenase activation protein epsilon)
- VCAM1 (vascular cell adhesion molecule 1)
- AP2A1 (adaptor related protein complex 2 subunit alpha 1)
- SFN (stratifin)
- LILRB1 (leukocyte immunoglobulin like receptor B1)
- CD8A (CD8 subunit alpha)
- YWHAH (tyrosine 3-monooxygenase/tryptophan 5-monooxygenase activation protein eta)
- GRB2 (growth factor receptor bound protein 2)
- STAT3 (signal transducer and activator of transcription 3)
- BRCA1 (BRCA1 DNA repair associated)
- NPM1 (nucleophosmin 1)
- HSPA5 (heat shock protein family A (Hsp70) member 5)
- CSNK2A1 (casein kinase 2 alpha 1)
- TERF1 (telomeric repeat binding factor 1)
- ITGA4 (integrin subunit alpha 4)
- STAT1 (signal transducer and activator of transcription 1)
